HEMn cell
Homo sapiens, TISSUES (Jensen lab), knowledge channel; confidence from 1 to 5

Primary human epidermal melanocytes isolated from neonatal foreskin.

Identifier: BTO:0004002
Parent terms: is a melanocyte cell line
Aspect: BrendaTissueOBO

Genes annotated directly (3):
- CCDC89 (coiled-coil domain containing 89): confidence 4, UniProtKB-RC
- RRM2 (ribonucleotide reductase regulatory subunit M2): confidence 4, UniProtKB-RC
- SLC17A9 (solute carrier family 17 member 9): confidence 4, UniProtKB-RC
